Organism: Gallus gallus
Source: Gene Ontology annotations
Aspect: biological process
Evidence codes: IEA electronic annotation

Genes annotated directly (1):
- CLTC (clathrin heavy chain): involved in, IEA

GO term: negative regulation of hyaluronan biosynthetic process
Any process that stops, prevents or reduces the frequency, rate or extent of hyaluronan biosynthetic process.
Identifier: GO:1900126
Synonyms: down regulation of hyaluronan anabolism; down regulation of hyaluronan biosynthesis; down regulation of hyaluronan biosynthetic process; down regulation of hyaluronan formation; down regulation of hyaluronan synthesis; down-regulation of hyaluronan anabolism
Parent terms: is a negative regulation of macromolecule biosynthetic process; is a negative regulation of carbohydrate metabolic process; is a regulation of hyaluronan biosynthetic process
Regulates: negatively regulates hyaluronan biosynthetic process
